Organism: Homo sapiens
Source: Rat Genome Database disease ontology annotations
Evidence codes: EXP inferred from experiment; IAGP association of genotype and phenotype

Genes annotated directly (2):
- SLC16A12 (solute carrier family 16 member 12): EXP from CTD; IAGP from ClinVar; IAGP from OMIM; 2 more
- SLC16A12-AS1 (SLC16A12 antisense RNA 1): IAGP from ClinVar PMID:28492532

Disease: cataract 47
A cataract that has material basis in heterozygous mutation in the SLC16A12 gene on chromosome 10q23, characterized by progressive juvenile cataract with microcornea.
Identifier: DOID:0070353
Synonyms: CJMG; CTRCT47; JUVENILE CATARACT-MICROCORNEA-RENAL GLUCOSURIA SYNDROME; juvenile cataract with microcornea; juvenile cataract with microcornea and glucosuria; SLC16A12-RELATED CONDITION
Parent terms: is a autosomal dominant disease; is a cataract; is a renal glycosuria
